secondary spermatogonium
Drosophila melanogaster, Alliance of Genome Resources curated wild-type expression

Male germline cell during its first 4 mitoses. The end result of these mitotic divisions is a cyst of 16 primary spermatocytes.

Identifier: FBbt:00005260
Parent terms: is a spermatogonium

Genes expressed here (2):
- bam (bag of marbles): (P-stage, in situ reporter) PMID:18412953; (spermatogenesis, immunohistochemistry) PMID:23154414
- tj (traffic jam): (spermatogenesis, in situ reporter) PMID:27546574; (adult stage, in situ reporter) PMID:27546574
